# TG(22:4(7Z,10Z,13Z,16Z)/18:3(9Z,12Z,15Z)/18:3(9Z,12Z,15Z))

Organism: Homo sapiens
Source: Harmonizome dataset HMDB Metabolites of Enzymes
Set type: metabolite
Association: protein-metabolite associations by manual literature curation
Measurement: association by literature curation

Genes (34):
APOA1, APOA4, APOA5, APOB, APOC3, APOE, CD36, CEL, CES1, CETP, CPT1A, CPT1B, CPT2, DGAT1, DGAT2, LIPA, LIPC, LIPE, LIPF, LIPG, LPL, MGLL, MOGAT1, MOGAT2, MOGAT3,
MTTP, P4HB, PLB1, PNLIP, PNLIPRP1, PNLIPRP2, PNPLA3, PNPLA4, SLC27A1

Link: http://www.hmdb.ca/metabolites/HMDB54849
